Gene list: regulation of oocyte maturation (GO:1900193)
Species: Caenorhabditis elegans
Database: WormEnrichr library GO Biological Process 2018
Set type: genes annotated to a Gene Ontology biological process

Genes (17):
acy-4, ceh-18, egrh-1, fog-2, gsa-1, hpl-2, inx-14, inx-22, kin-1, kin-2, oma-1, oma-2, pam-1, pde-6, T12E12.6, T16G12.1, Y67D8C.9
